# PD137124

Organism: Homo sapiens
Source: Probes & Drugs

Targets (4):
- ERBB2 (erb-b2 receptor tyrosine kinase 2): covalent; biochemical pActivity 7.85; cellular pActivity 7.85
- JAK3 (Janus kinase 3): cellular pActivity 6.1
- ERBB4 (erb-b2 receptor tyrosine kinase 4): covalent; biochemical pActivity 8.15; cellular pActivity 8.15
- EGFR (epidermal growth factor receptor): covalent; biochemical pActivity 7.85; cellular pActivity 8.27
